autosomal recessive nonsyndromic deafness 66
Xenopus laevis, Alliance of Genome Resources disease annotations

An autosomal recessive nonsyndromic deafness that has material basis in mutation in the DCDC2 gene on chromosome 6p22.

Identifier: DOID:0110517
Synonyms: autosomal recessive deafness 66; AUTOSOMAL RECESSIVE NONSYNDROMIC HEARING LOSS 66; DFNB66
Parent terms: is a autosomal recessive nonsyndromic deafness
Evidence codes: IEA electronic annotation

Associated genes (2):
- dcdc2.L (doublecortin domain containing 2 L homeolog): implicated via orthology, IEA based on DCDC2 (Hsa)
- dcdc2.S (doublecortin domain containing 2 S homeolog): implicated via orthology, IEA based on DCDC2 (Hsa)
